Organism: Escherichia coli K-12
Source: Gene Ontology annotations
Aspect: cellular component
Evidence codes: IBA biological aspect of ancestor; IDA direct assay; IEA electronic annotation; IPI physical interaction

Genes annotated directly (8):
- yidC (membrane protein insertase YidC): part of, IDA PMID:10949305; IPI PMID:27924919
- yajC (Sec translocon accessory complex subunit YajC): part of, IPI PMID:27924919
- secD (Sec translocon accessory complex subunit SecD): part of, IPI PMID:27924919
- secE (Sec translocon subunit SecE): part of, IDA PMID:1531482; IPI PMID:16292303; IDA PMID:2167176; IPI PMID:27924919
- secY (Sec translocon subunit SecY): part of, IDA PMID:1531482; IPI PMID:16292303; IDA PMID:2167176; IPI PMID:27924919; 1 more
- secF (Sec translocon accessory complex subunit SecF): part of, IPI PMID:27924919
- secA (protein translocation ATPase): part of, IDA PMID:2139227; IDA PMID:2167176; IBA; IEA
- secG (Sec translocon subunit SecG): part of, IPI PMID:16292303; IPI PMID:27924919; IDA PMID:7650029

GO term: cell envelope Sec protein transport complex
A transmembrane protein complex involved in the translocation of proteins across the cytoplasmic membrane. In Gram-negative bacteria, Sec-translocated proteins are subsequently secreted via the type II, IV, or V secretion systems. Sec complex components include SecA, D, E, F, G, Y and YajC.
Identifier: GO:0031522
Parent terms: is a intracellular protein-containing complex
